# atrial septum secundum morphogenesis

Organism: Rattus norvegicus
Source: Gene Ontology annotations
Aspect: biological process
Evidence codes: IEA electronic annotation; ISO sequence orthology

The process in which anatomical structure of an atrial septum secundum is generated and organized.

Genes annotated directly (2):
- Nsd2 (nuclear receptor binding SET domain protein 2): acts upstream of or within, ISO
- Gata4 (GATA binding protein 4): involved in, IEA; ISO

Identifier: GO:0003290
Parent terms: is a atrial septum morphogenesis; part of septum secundum development
